Kdm2a
Mus musculus, miEAA, NPInter mature

microRNAs (36):
- mmu-miR-449c-5p
- mmu-miR-881-3p
- mmu-miR-301a-3p
- mmu-miR-449b
- mmu-miR-19b-3p
- mmu-miR-291b-3p
- mmu-miR-34a-5p
- mmu-miR-96-5p
- mmu-miR-6341
- mmu-miR-20b-3p
- mmu-miR-6383
- mmu-miR-182-5p
- mmu-miR-301b-3p
- mmu-miR-449a-5p
- mmu-miR-106b-3p
- mmu-miR-130a-3p
- mmu-miR-18a-3p
- mmu-miR-93-3p
- mmu-miR-705
- mmu-miR-6389
- mmu-miR-106a-5p
- mmu-miR-20a-3p
- mmu-miR-34c-3p
- mmu-miR-721
- mmu-miR-181c-5p
- mmu-miR-137-3p
- mmu-miR-19a-3p
- mmu-miR-130b-3p
- mmu-miR-24-1-5p
- mmu-miR-28a-5p
- mmu-miR-34b-3p
- mmu-miR-31-5p
- mmu-miR-17-3p
- mmu-miR-130c
- mmu-miR-665-3p
- mmu-miR-709
